microRNA set: cornea development in camera-type eye (GO:0061303)
Species: Mus musculus
Database: miEAA, GO Annotations indirect mature

microRNAs (25):
- mmu-let-7b-5p
- mmu-miR-204-5p
- mmu-miR-27a-3p
- mmu-miR-27b-3p
- mmu-miR-291a-3p
- mmu-miR-294-5p
- mmu-miR-295-5p
- mmu-miR-297b-3p
- mmu-miR-3100-5p
- mmu-miR-323-3p
- mmu-miR-335-3p
- mmu-miR-340-5p
- mmu-miR-344d-3p
- mmu-miR-344e-3p
- mmu-miR-34b-5p
- mmu-miR-410-3p
- mmu-miR-466a-3p
- mmu-miR-466d-3p
- mmu-miR-466e-3p
- mmu-miR-466n-3p
- mmu-miR-467g
- mmu-miR-653-5p
- mmu-miR-669m-3p
- mmu-miR-673-5p
- mmu-miR-7a-5p
